# NHLH1 (nescient helix-loop-helix 1)

Organism: Homo sapiens
Source: ChEA3 tissue library, cervix
Content: genes co-expressed with the factor in samples of this tissue

Co-expressed genes (300):
ATP6V0C, GRINA, RTN4R, CBFA2T3, RHOV, TLX3, OTX1, GET3, ZNF296, RTN4RL2, HEY2, CPLX1, MLF2, USP2, GADD45GIP1, PVRIG2P, SDF2L1, C19orf53, LRFN1, RP11-80H5.5, CLPTM1, CACNG3, DLX3, ISL2, ASS1P12,
SOX18, MRPS34, CXXC1, NICOL1, FAM174C, BARX1, SNCG, MIF, AC006011.4, RPRM, MRPL4, PES1, EFNA2, DRD4, MMP15, C6orf136, DDX23, GOLGA8UP, HOXC13, SLC6A19, ALG3, DDX54, RPL36, ABCC11, EMC6,
ZNF777, PHF23, CCNO, FOXO6, CCDC116, FOXA1, RNF126, KLF18, PLK1, MRPL23, POLRMTP1, CCNP, NKX2-8, CCDC124, NKX2-1, RTL8A, MRPL34, LAGE3, SLC25A6, AC112497.1, PFDN6, RAB5C, AL034550.1, CBX8, NKD2,
CTXN1, RP11-352E6.2, BCL9, LY6E, MPV17L2, PEX14, RP11-174O3.1, RTN4RL1, GPER1, SART1, MAMLD1, RPS16P9, EXOSC4, ATN1, USF2, NDUFB10, TUFM, NME4, RP11-831H9.11, HECTD3, SLC25A22, INPP5J, CCDC137, ISM1, B4GALT3,
MT-ND4, RNASEK, RP11-159J3.1, PEMT, WBP2, LMAN2, ALKBH7, CLPP, RP11-317N8.4, RP11-342M3.2, WBP11, ENTREP3, DHRSX, IDH3G, YBX1P2, RANBP3, TMEM147, POLR2L, ECH1, LTBR, AC009299.5, PNKD, POMGNT2, ADAMTSL5, AC003006.7,
RPL23AP57, MRPS26, SPATC1L, GSK3A, IQSEC2, POLDIP3, CHCHD6, BSG, NRGN, CCDC107, RP1-169K13.3, PRRX2, SCYL1, SAP25, CTU1, RP11-114H7.1, PIK3R2, RBM42, PPIB, IRX3, MT-ND1, PLPPR2, MRPL41, RP1-179P9.3, RTL8C,
SIX2, MCAT, HPD, SALL4P1, CTD-2410N18.5, ZIC2, CBX4, PELP1, FAM78A, CYB5R3, CCDC166, CSAG4, TEAD4, ZC3H18, PPAN, SF3A1, CCER2, PDXP, NOC2LP1, GRIN2D, ORAI1, OAF, LRRC26, MNX1, IFITM3,
MEF2B, ATP5MF-PTCD1, SOX12, BPIFB4, ZNF628, SERPINH1, CTD-2369P2.12, UBE2M, RPUSD2, RHBDD2, GATA5, FRAT2, GJD3, S1PR5, CLASRP, BORCS6, GFY, ADM5, SF3B4, RPLP2P1, SDF4, FZD2, DNMT3B, LYPD3, MICB,
RP11-435P24.2, CDKN2A, TRIM6-TRIM34, SRM, MON1A, HCN2, SRRT, MRPL12, UBTF, NR1H2, AC009065.1, BYSL, SYT7, HHIPL2, NR2F6, IMPDH1, GPX4, RHOG, KLHL38, TFAP2A, DUSP9, SNRNP25, PAF1, REEP6, RP5-862P8.3,
P2RY11, HOXD4, MAPK4, MRPL43, TFPT, RPS2P35, GDPD3, EIF4A1P7, CHERP, ZNF212, XTBD1P1, RNF220, NOC4L, TESK1, HSD17B10, RWDD4P2, POP7, CRYBB2, IGSF8, SLC25A39, SF3B2, TMED1, ITPA, RPS16, RPS15,
YJU2, MKRN4P, PRCC, SRIP3, AC068137.13, AUP1, PHLDA2, FSCN1, FAM171A2, U2AF2, RPL8, KCNQ4, ATP5F1D, RPL19, SNRPD2, RP11-977G19.10, TOB1, PFN1, PRICKLE3, CRTC2, LYG1, SNU13, TMEM109, UBQLN4P1, CH507-9B2.2,
CACNB2, ITPKA, ZGLP1, RAD51L3-RFFL, CCDC102A, TRIM26, TESC, AMHR2, COX5B, TRAP1, RNF44, CARM1, AKT1S1, CTC-554D6.1, MBD6, PUF60, CDC34, CHCHD10, RP11-540D14.8, SGTA, C1QTNF12, ARHGDIA, RP5-1061H20.3, AC129492.1, CCDC51
